Organism: Canis lupus familiaris
Source: miRDB v6.0
Method: targets predicted by MirTarget, scored from 50 to 100; a score above 80 is most likely real

Predicted targets, score 80 to 90 (74):
ABCD3, ABL1, ADIG, AHCYL2, ALPK3, AMIGO1, ANKS1A, ARF4, ARL6IP5, ARRB1, BRMS1, C15H1orf185, CABP5, CCDC3, DIAPH1, DISP3, DLD, DNAAF3, EVC, EYA3, FBXO32, FIGNL1, FLI1, GABRE, GPM6B,
HP1BP3, IRAK2, JOSD1, KIAA0232, LDAH, LOC100684878, LOC100685822, LOC102153143, LUZP1, MUC15, NR1H3, NSFL1C, OTUD7B, PAX5, PEAK1, PIK3C2G, PIK3IP1, PPCDC, PTPA, RALGPS1, RBM3, RELCH, RETSAT, RMDN3, RNASEH2B,
RNF216, SACK1F, SCN3B, SDHD, SEC22C, SH3PXD2A, SLC4A5, SNPH, SPINK7, SPRING1, SRF, STC1, SYS1, TFE3, THOP1, TPD52, TRIM47, TRMT6, TRUB1, UNC5B, VPS53, WNT2, ZNF148, ZNF346

Predicted targets, score 90 to 100 (29):
ACSL1, ADCY6, ANGEL1, CA10, CALCR, CASC3, CLUH, CRTAP, CSDE1, EEIG1, ICOSLG, INPP1, NGDN, PHF20, RAPGEF1, RIMS4, RTKN, RTKN2, SERTAD1, SLC2A12, SLC8A2, SMYD4, STK3, SVEP1, SYT5,
TEX26, TMEM92, ZDHHC5, ZNF609

Transcript models since retired from RefSeq, score 80 or more (154):
XM_005630392, XM_545767, XM_014120973, XM_005636469, XM_005634807, XM_014106519, XM_014110669, XM_014111324, XM_850271, XM_014111322, XM_014120976, XM_005630393, XM_003432795, XM_536887, XM_005638065, XM_014120969, XM_005638652, XM_014117914, XM_014120972, XM_014106398, XM_005639835, XM_014111321, XM_005627381, XM_014106925, XM_014113520,
XM_843844, XM_014109410, XM_005627244, XM_014109659, XM_014119194, XM_005638066, XM_014110671, XM_005638637, XM_014120970, XM_005616176, XM_005638649, XM_846500, XM_005619566, XM_014111957, XM_014106500, XM_014120979, XM_014110868, XM_540745, XM_014106927, XM_852283, XM_014106526, XM_003434944, XM_005638648, XM_014111096, XM_014116429,
XM_014106523, XM_005638653, XM_014122023, XM_014120974, XM_544017, XM_014109411, XM_005631045, XM_005638678, XM_014111094, XM_005626080, XM_005618223, XM_005640927, XM_005620773, XM_005639837, XM_005640381, XM_014110875, XM_014107450, XM_014107448, XM_005630178, XM_005638646, XM_014111486, XM_014110863, XM_014117915, XM_014116832, XM_538912,
XM_014106506, XM_014111955, XM_005629077, XM_005617835, XM_014108956, XM_014110675, XM_014111954, XM_014113519, XM_549134, XM_014120978, XM_014118533, XM_014106528, XM_005640872, XM_545800, XM_014111095, XM_014120975, XM_014106508, XM_005627242, XM_005618446, XM_014110704, XM_005641777, XM_005632693, XM_005623694, XM_014120977, XM_545140,
XM_005632918, XM_014120156, XM_014106929, XM_014108913, XM_014118511, XM_014114309, XM_005636976, XM_005617223, XM_014120980, XM_014122022, XM_005633491, XM_544778, XM_014118806, XM_014106521, XM_014120399, XM_014110883, XM_014108954, XM_014106924, XM_005622432, XM_014111323, XM_005629988, XM_014111320, XM_014110979, XM_014111212, XM_014111097,
XM_538165, XM_005637717, XM_847779, XM_014118534, XM_005627243, XM_014108912, XM_005638651, XM_014122619, XM_014106517, XM_014119255, XM_014117511, XM_005617865, XM_005630173, XM_005629989, XM_014106926, XM_014109643, XM_014110672, XM_014111098, XM_005638644, XM_005639587, XM_005632917, XM_544407, XM_014116092, XM_546411, XM_014120395,
XM_014106536, XM_014108955, XM_014110135, XM_014111956

microRNA: cfa-miR-8886
